Transcription factor: BCL6 (BCL6 transcription repressor) (part 3 of 3)
Species: Homo sapiens
Database: UniBind robust binding sites
Method: ChIP-seq peaks with a well-placed motif match, within 1000 bases of a transcription start site; from most of the collection's experiments

Genes with a site, most supported first, continued:
RPS5, MIR4754, ZNF446, AC012313.7, MZF1, RPL23AP79, LOC105373346, LINC01875, AC093390.2, TRAPPC12, ENSG00000289136, AC007463.1, ENSG00000236790, ID2, ITGB1BP1, CPSF3, TAF1B, KLF11, ODC1, SNORA80B, AC007314.1, ENSG00000239899, LOC105373432, NBAS, AC008164.1,
SMC6, GEN1, PUM2, AC009242.1, WDCP, ENSG00000232963, DNMT3A, ENSG00000286707, SELENOI, ADGRF3, KCNK3, TMEM214, AGBL5, AGBL5-AS1, SLC30A3, LOC105374378, PPP1CB, LOC100505774, BIRC6, RASGRP3, STRN, PRKD3, SRSF7, GEMIN6, ENSG00000227028,
EML4, EML4-AS1, MTA3, ENSG00000289082, LINC01126, THADA, DYNC2LI1, PRKCE, CRIPT, PIGF, CALM2, ENSG00000273269, MSH2, FBXO11, LOC100506235, ERLEC1, ENSG00000115239, PSME4, ACYP2, EML6, RTN4, ENSG00000290071, RPS27A, CLHC1, MTIF2,
CCDC88A, CFAP36, PPIAP63, VRK2, AC068193.1, FANCL, AC007250.1, AC007100.1, XPO1, FAM161A, CCT4, EHBP1-AS1, ENSG00000228872, AFTPH, ENSG00000260101, ENSG00000226756, ACTR2, ENSG00000273763, VTRNA2-2P, ENSG00000232046, PPP3R1, PPP3R1-AS1, LINC01890, SNRNP27, PCBP1-AS1,
PCBP1, TIMCC, AC022201.2, DUSP11, DGUOK, INO80B, INO80B-WBP1, HK2, SUCLG1, ENSG00000289076, AC022210.2, ENSG00000290085, AC062037.3, MAT2A, PARTICL, ST3GAL5, ENSG00000232504, MRPL35, RMND5A, RNF103-CHMP3, ENSG00000266931, ANAPC1P2, AC092651.3, LINC01943, RPIA,
EIF2AK3, ANKRD36BP2, ENSG00000290104, ENSG00000197794, IGKV2-30, IGKV6D-41, ENSG00000287362, STARD7, ENSG00000204685, AC021188.1, ENSG00000270748, COX5B, ZAP70, LYG2, CNOT11, IL1R1, IL18RAP, GCC2-AS1, SH3RF3, ENSG00000259863, BUB1, MIR4435-2, ENSG00000240350, RN7SL297P, AC093675.1,
FBLN7, ZC3H6, AMANZI, ENSG00000287165, WASH2P, ACTR3, AC110769.2, DDX18, INSIG2, RPL17P15, ENSG00000286481, GYPC, MYO7B, LIMS2, AC012306.2, UGGT1, ENSG00000289982, SMPD4, NOC2LP1, PLEKHB2, SMPD4BP, MZT2A, NCKAP5-AS2, TMEM163, ENSG00000287463,
CCNT2, ENSG00000224043, R3HDM1, ZRANB3, DARS1, DARS1-AS1, ENSG00000289974, ENSG00000273537, ENSG00000277444, TEX41, ENSG00000276706, AC105402.4, NMI, STAM2, AC079790.2, LY75, LY75-CD302, RBMS1, MIR4785, LINC01806, TBR1, GCA, CSRNP3, AC007556.1, PHOSPHO2,
CFAP210, DYNC1I2, AC078883.2, MAP3K20, CDCA7, LOC100289479, ENSG00000289296, ENSG00000280414, WIPF1, LINC01117, ENSG00000225808, IFT70B, ENSG00000237298, ENSG00000279598, CCDC141, CWC22, UBE2E3, ENSG00000236153, RNU6ATAC19P, DNAJC10, ITGAV, WDR75, ENSG00000288866, ANKAR, HIBCH,
MFSD6, STAT1, NABP1, ENSG00000288900, DNAH7, AC114760.2, HECW2-AS1, PGAP1, ENSG00000230482, ANKRD44, MOB4, MARS2, ENSG00000227004, ENSG00000284084, ENSG00000290905, NIF3L1, PPIL3, CFLAR-AS1, CASP10, STRADB, TRAK2, CDK15, NOP58, CARF, WDR12,
ABI2, AC080075.1, RAPH1, CTLA4, ENSG00000227946, ENSG00000223725, METTL21A, CCNYL1, IDH1, IDH1-AS1, IKZF2, AC079610.1, FN1, ENSG00000230695, MREG, ARPC2, AAMP, PNKD, MIR6810, AC021016.3, AC009974.2, ANKZF1, ATG9A, TUBA4B, TUBA4A,
DOCK10, AC064853.1, SCYGR4, ENSG00000290097, ITM2C, AC017104.1, PTMA, PDE6D, DIS3L2, EFHD1, DGKD, AC013726.1, AC097713.3, AC097713.1, COPS8, COPS8-DT, RAB17, RAB17-DT, KLHL30, CAPN10, CAPN10-DT, GPR35, TRIB3, RBCK1, SCRT2,
ENSG00000270299, FAM110A, FKBP1A, ENSG00000274322, MIR6869, LOC100289473, STK35, SNRPB, DNAAF9, ENSG00000288577, AL121890.3, PCNA, CHGB, ENSG00000182621, SLX4IP, ENSG00000235036, JAG1, SPTLC3, ESF1, NDUFAF5, RRBP1, SNX5, MGME1, SMIM26, ENSG00000284776,
KIZ, XRN2, AL117332.1, ENSG00000230400, LOC124904963, CD93, NXT1, ENSG00000234832, NAPB, LOC124904965, ENSG00000286117, CST7, APMAP, AL035661.2, ENTPD6, FRG1CP, ENSG00000291100, ABALON, TTLL9, PDRG1, NOL4L, ENSG00000286311, LOC101929698, DYNLRB1, EDEM2,
UQCC1, GDF5, ENSG00000230155, RBM39, ENSG00000289872, DLGAP4, SLA2, SRC, AL109614.1, DHX35, ENSG00000261431, MYBL2, JPH2, PKIG, SYS1, SYS1-DBNDD2, PIGT, DNTTIP1, WFDC3, PLTP, MMP9, SLC35H1, LOC124904917, OCSTAMP, TP53RK,
ENSG00000271784, ZMYND8, ENSG00000289848, RPL35AP, AL121888.1, DDX27, KRT18P4, SNAI1, LINC01270, RIPOR3, RIPOR3-AS1, DPM1, MOCS3, AL050404.1, RNU6-347P, SPO11, NKILA, ENSG00000124224, ATP5F1E, ENSG00000289837, PHACTR3, ENSG00000176659, ENSG00000289577, LOC105372705, ENSG00000130703,
ADRM1, SLCO4A1, ENSG00000237687, ENSG00000223669, DIDO1, AL096828.5, PTK6, FNDC11, STMN3, RTEL1-TNFRSF6B, RTEL1, ARFRP1, ZGPAT, ENSG00000273154, TPD52L2, ENSG00000268858, HSPA13, LOC105372738, ENSG00000235609, AJ009632.2, RNU1-98P, AP000477.2, ATP5PF, GABPA, AP001439.1,
APP, APP-DT, HEMK2, CCT8, TIAM1, TIAM1-AS1, AP000255.1, URB1, ENSG00000256073, PAXBP1, EPCIP-AS1, GART, SON, RCAN1, ENSG00000288711, LINC01426, ENSG00000159216, LOC105369308, RNU6-696P, DYRK1A, AP001437.1, AP001437.2, ERG, ENSG00000289445, ENSG00000235888,
PSMG1, AF129408.1, GET1, ENSG00000227406, LCA5L, SH3BGR, MIR6508, AP001619.1, UMODL1-AS1, SLC37A1, TRAPPC10, PFKL, CFAP410, AP001062.2, TRPM2, ENSG00000288842, AP001476.2, MCM3AP, YBEY, PCNT, LOC128092249, HDHD5, HDHD5-AS1, ADA2, CECR3,
BCL2L13, MICAL3, PEX26, AC016027.1, ENSG00000288683, TUBA8, USP18, ENSG00000287146, HIRA, MRPL40, UFD1, CDC45, GNB1L, ENSG00000289960, MIR185, PRODHLP, USP41P, ZNF74, MED15, LZTR1, AC002470.1, THAP7, THAP7-AS1, MIR649, UBE2L3,
SDF2L1, YPEL1, ENSG00000289564, MAPK1, PPM1F, IGLV4-69, IGLV8-61, ENSG00000227710, IGLV6-57, ENSG00000253126, LOC100533679, PRAME, PRAME-AS, ENSG00000253120, IGLV3-27, IGLV2-8, MIR650, IGLV3-7, IGLV3-6, IGLV4-3, ENSG00000211674, IGLC1, ENSG00000211678, LOC124905170, BCRP8,
IGLL1, AP000345.2, VPREB3, DERL3, AP000355.1, SNRPD3, GUCD1, GGT1, AL008721.2, ASPHD2, SRRD, Z93930.3, RHBDD3, EWSR1, AP1B1, ENSG00000290778, THOC5, ZMAT5, UQCR10, MTFP1, PES1, SMTN, PATZ1, PISD, SLC5A4,
LARGE-AS1, ENSG00000232081, LARGE1, MB, AL022313.2, EIF3D, AL022313.3, Z80897.1, ENSG00000231467, RAC2, ENSG00000272694, GGA1, NOL12, ANKRD54, EIF3L, TPTEP2-CSNK1E, ENSG00000291015, KDELR3, JOSD1, ATF4, GRAP2, TNRC6B, ENSG00000261202, ENSG00000172912, EP300-AS1,
ZC3H7B, ACO2, TOB2, ENSG00000289841, PMM1, SREBF2, CENPM, SMDT1, MCAT, TTLL12, PARVG, NUP50, NUP50-DT, KIAA0930, AL008718.2, SMC1B, RIBC2, WNT7B, GTSE1, GTSE1-DT, TRMU, GRAMD4, TBC1D22A, AL031593.1, ZBED4,
HDAC10, SCO2, SYCE3, TRNT1, CRBN, ITPR1, ITPR1-DT, BHLHE40, AC023481.1, THUMPD3, AC026191.1, SETD5, THUMPD3-AS1, OGG1, TADA3, ARPC4, ARPC4-TTLL3, JAGN1, IL17RE, VHL, VGLL4, AC022001.2, TSEN2, MKRN2, RAF1,
ENSG00000290072, RPL32, NUP210, ANKRD28, RFTN1, TBC1D5, LOC105376975, KAT2B, UBE2E2, UBE2E2-DT, TOP2B, MIR4442, ENSG00000230465, SLC4A7, OSBPL10, ZNF860, CNOT10, UBP1, PDCD6IP, PDCD6IP-DT, LINC01811, LRRFIP2, ENSG00000290046, RNU7-73P, ACAA1,
RNU6-1227P, ENSG00000284669, CSRNP1, RPSA, LOC105377043, ENSG00000232354, ABHD5, MIR138-1, TCAIM, AC104187.1, C3orf86P, ENSG00000186448, ENSG00000233509, ZNF501, ZDHHC3, SACM1L, ENSG00000230530, CCR1, CCRL2, CCR5AS, PTH1R, MYL3, CCDC12, NBEAL2, KIF9,
KLHL18, ENSG00000280173, MIR1226, CDC25A, CCDC51, TMA7, ENSG00000164053, TREX1, PRKAR2A, PRKAR2A-AS1, NDUFAF3, DAG1, RNF123, TRAIP, HYAL2, AC096920.1, DCAF1, RPL29, TLR9, ITIH3, MIR8064, SFMBT1, ENSG00000280417, DCP1A, WNT5A,
WNT5A-AS1, SPATA12, RPP14, HTD2, CFAP20DC, ENSG00000243295, ATXN7, SCAANT1, KBTBD8, AC020655.1, SUCLG2, SUCLG2-DT, EOGT, ENSG00000244513, FRMD4B, EIF4E3, SHQ1, PPP4R2, AC017015.2, EPHA3, ARL6, TBC1D23, AC129803.1, ADGRG7, ZBTB11,
ZBTB11-AS1, ALCAM, CBLB, ENSG00000288848, BBX, LINC01215, PLCXD2, PHLDB2, AC117509.1, CD200R1L, RMP64, NEPRO-AS1, DNAJB1P2, GRAMD1C, AC093010.2, TIGIT, ARHGAP31, POGLUT1, LRRC58, BTNL12P, FAM162A, MIX23, PARP9, DTX3L, PARP15,
SLC49A4, SEMA5B, SEC22A, AC112503.2, ADCY5, OSBPL11, AC112482.2, ENSG00000243016, MCM2, TPRA1, RPN1, LOC124900558, ACAD9-DT, GP9, AC108673.2, ENSG00000250129, MRPL3, LOC105374114, CPNE4, UBA5, ACAD11, RYK, MSL2, PCCB, SLC25A36,
KRT18P35, RASA2, RASA2-IT1, ATP1B3, U2SURP, U2SURP-AS1, CHST2, DIPK2A, PFN2, SERP1, EIF2A, ENSG00000290079, ENSG00000240875, LINC00881, ENSG00000289409, CCNL1, LOC100287290, IFT80, SMC4, LINC02067, PDCD10, SERPINI1, RPL21P43, ENSG00000244039, PHC3,
LOC102724479, TNIK, ENSG00000279673, PLD1, NLGN1-AS1, TBL1XR1, PIK3CA-DT, KCNMB3, ZNF639, ACTL6A, TTC14-DT, FXR1, DNAJC19, SOX2-OT, ATP11B, ENSG00000240063, MCCC1, LAMP3, ABCC5, EIF2B5, ENSG00000272721, AP2M1, POLR2H, THPO, MAGEF1,
LOC107986163, MAP3K13, TRA2B, DGKG, EIF4A2, AC112907.3, SNORD2, ST6GAL1, RPL39L, BCL6-AS1, AC022498.1, LINC02028, LOC102724877, PPP1R2, TNK2, PCYT1A, TM4SF19, ENSG00000273331, UBXN7, FBXO45, WDR53, AC092933.2, ENSG00000232065, NRROS, ENSG00000288990,
DLG1, DLG1-AS1, RUBCN, RNU6-821P, ENSG00000226435, ENSG00000291192, IDUA, MAEA, SH3BP2, SLC75A1, ENSG00000249673, NOP14, GRK4, RGS12, LYAR, ZBTB49, STK32B, AC113615.1, TADA2B, GRPEL1, SH3TC1, LINC02517, ZNF518B, ENSG00000287154, BOD1L1,
MIR5091, RPL10AP7, LCORL, ENSG00000289201, ATP5MGP3, AC105290.1, RBPJ, STIM2, STIM2-AS1, ARAP2-AS1, RELL1, TLR1, LIAS, RPL9, ENSG00000271278, AC095057.4, RBM47, ENSG00000249212, ATP8A1, ENSG00000260519, GUF1, COMMD8, LOC107986277, FRYL, AC104066.4,
FIP1L1, ENSG00000282278, LOC100506444, AC110792.3, CHIC2, ENSG00000287534, GSX2, AASDH, ENSG00000269921, PAICS, PPAT, REST, LINC02380, STAP1, JCHAIN, UTP3, RUFY3, COX18, CNOT6L, BMP2K, BMP2K-DT, ENSG00000234568, HNRNPDL, THAP9, THAP9-AS1,
COPS4, ABRAXAS1, ARHGAP24, KLHL8, NUDT9, ABCG2, PPM1K, PPM1K-DT, HERC5, ENSG00000249049, TSPAN5, ENSG00000260641, EIF4E, AC019131.1, DAPP1, LAMTOR3, H2AZ1, ENSG00000245322, BANK1, MANBA, CENPE, CXXC4-AS1, RPL6P14, ARHGEF38, ENSG00000250522,
GSTCD, INTS12, PAPSS1, LEF1-AS1, CASP6, GAR1, GAR1-DT, AP1AR, ENSG00000260526, ALPK1, RPL23AP94, ZGRF1, LARP7, AC093879.2, ANK2, SYNPO2, USP53, ENSG00000178636, GTF2IP12, ENSG00000291203, MAD2L1, ENSG00000250938, PLK4, LARP1B, SCLT1,
C4orf33, RAB33B, RAB33B-AS1, ENSG00000145391, AC112236.2, INPP4B, AC097375.4, AC079340.3, AC080078.1, ENSG00000250398, ETFDH, C4orf46, KLHL2, SH3RF1, HMGB2, HPGD, ENSG00000251584, MARK2P4, LOC105377557, ENSG00000249096, AC099343.2, ENSG00000271538, UFSP2, CFAP96, ADAM20P3,
ENSG00000213331, LRRC14B, ENSG00000248925, PDCD6, PDCD6-AHRR, SLC9A3-OT1, ENSG00000225138, AC026740.1, CLPTM1L, ENSG00000286388, LOC124901165, ENSG00000289075, AC025773.1, NSUN2, SRD5A1, LINC02226, MIR4458HG, AC091965.1, LOC100419318, MIR4458, LINC02112, ROPN1L, ENSG00000250106, DAP, DAP-DT,
ZNF622, ENSG00000289112, BASP1, BASP1-AS1, ENSG00000259786, C5orf22, DROSHA, NADK2, NIPBL, NIPBL-DT, PRKAA1, ENSG00000288911, RPL37, AC008875.1, ANXA2R-AS1, HMGCS1, RNU6-272P, ARL15, ENSG00000288957, SNX18, MTREX, SLC38A9, ENSG00000251368, IL6ST, IL6ST-DT,
AC008940.1, GAPT, RAB3C, PDE4D, PDE4D-AS1, SREK1IP1, CWC27, TRIM23, TRAPPC13, SHLD3, ERBIN, MAST4, ENSG00000229666, CD180, PIK3R1, AC010280.1, OCLN, PTCD2, ENSG00000249085, ENC1, POC5, S100Z, ZBED3, ZBED3-AS1, PDE8B,
TBCA, AP3B1, SCAMP1, SCAMP1-AS1, ARSB, MTX3, VCAN, COX7C, CCNH, ENSG00000285190, MEF2C-AS1, AC123595.1, AC123595.2, AC026780.1, RFESD, RHOBTB3, AC008840.1, GGCTP1, ERAP1, ERAP2, PAM, GIN1, PPIP5K2, FBXL17, ENSG00000286503,
PJA2, SRP19, TRIM36, ATG12, AP3S1, ENSG00000239528, ENSG00000250891, LINC02201, AC025465.4, ENSG00000249112, ZNF608, ENSG00000242814, LINC02240, ENSG00000248752, ENSG00000250602, LMNB1, LMNB1-DT, MARCHF3, C5orf63, ENSG00000279446, CCDC192, SLC12A2, SLC12A2-DT, ISOC1, ACSL6,
SLC22A4, ENSG00000197536, ENSG00000283782, LINC02863, ZCCHC10, ENSG00000287054, ENSG00000279691, SKP1, RPS10P11, AC005355.1, SEC24A, SAR1B, DDX46, LINC02900, MACROH2A1, AC026691.1, DCANP1, RNU6-1148P, NME5, REEP2, ENSG00000289267, MATR3, PAIP2, SPATA24, STING1,
ENSG00000249689, LOC124900193, PFDN1, APBB3, SLC35A4, MIR6831, TMCO6, PCDHB3, AC005618.1, PCDHGB1, AC005618.3, SPRY4, LINC01844, ENSG00000249881, HMHB1, AC008652.1, GRPEL2, ENSG00000285736, PDGFRB, CD74, NDST1, ENSG00000274235, GPX3, SLC36A1, G3BP1,
ATOX1, LOC100652758, GLRA1, MFAP3, FAM114A2, GALNT10, CNOT8, FAXDC2, MRPL22, HAVCR2, CYFIP2, ENSG00000253653, RNU6-260P, AC025437.4, AC091979.2, EBF1, LINC02202, AC134043.2, ENSG00000249738, SLU7, SPDL1, LCP2, LINC01366, KCNIP1, KCNMB1,
KCNIP1-OT1, DUSP1, ERGIC1, RPL26L1, RPL26L1-AS1, LINC01485, CPEB4, KIAA1191, RNF44, RGS14, PRR7, ENSG00000246334, DBN1, N4BP3, HNRNPAB, ENSG00000289390, AC008659.1, CANX, HMGB3P22, MAML1, MRNIP, MRNIP-DT, CNOT6, ENSG00000280161, ZFP62,
LINC01962, ENSG00000250222, AC008443.9, RACK1, ENSG00000233937, ENSG00000285578, EXOC2, ENSG00000271727, ENSG00000271361, ENSG00000288612, BPHL, KU-MEL-3, CDYL-AS1, CDYL, RPP40, NRN1, AL136361.1, SSR1, ENSG00000230570, SLC35B3, ENSG00000285219, NEDD9, TMEM170B, PHACTR1, LOC100130357,
SIRT5, RANBP9, MCUR1, AL109914.1, RNU6-1114P, ENSG00000219314, NUP153, ENSG00000272269, TPMT, KDM1B, RNF144B, MBOAT1, E2F3, CDKAL1, SOX4, LOC105374971, ENSG00000219453, C6orf62, LINC02828, ENSG00000288851, AL133268.2, TRIM38, H4C2, ENSG00000234816, H2BC3,
H3C3, ENSG00000291336, H2AC6, H1-4, ENSG00000291338, H2BC5, ENSG00000289117, ENSG00000216331, H3C4, H2AC7, H2BC7, ENSG00000282988, H4C6, H2AC10P, H2BC10, ENSG00000290789, HCG11, ABT1, ENSG00000290032, MIR3143, ENSG00000290009, ZNF184, AL021918.5, H2BC13, H2AC13,
ENSG00000217862, H3C10, H2BC14, H4C12, H2BC15, H2AC15, H4C13, ZNF165, AL121944.1, AL358933.1, ZSCAN16-AS1, ZKSCAN8, ZKSCAN4, ZSCAN12, PPP1R11, TRIM40, HCG18, ENSG00000270604, ENSG00000229068, LINC02569, MRPS18B, PPP1R10, LINC01149, DDX39B, DDX39B-AS1,
SNORD84, CSNK2B, GPANK1, LY6G5C, MSH5, MSH5-SAPCD1, LSM2, NEU1, TAPBP, LINC00336, MIR3934, HMGA1, ENSG00000288879, RPS10, RPS10-NUDT3, SNRPC, TAF11, ENSG00000273870, FKBP5, MAPK14, KCTD20, PXT1, STK38, MIR3925, CDKN1A,
DINOL, FGD2, RNF8, ENSG00000204110, ENSG00000229559, MIR4462, ENSG00000279942, ENSG00000237947, NFYA, TREML2, FOXP4, FOXP4-AS1, TOMM6, CCND3, PEX6, KLHDC3, MEA1, CUL7, CRIP3, TJAP1, POLR1C, LRRC73, MRPS18A, VEGFA, LINC03040,
TNFRSF21, EFHC1, PAQR8, RNU1-136P, MIR5685, GCLC, LRRC1, LRRC1-DT, AL021368.1, AL606923.2, KCNQ5, CDC50A, TMEM30A-DT, TTK, UBE3D, SMARCE1P2, SNX14, SNHG5, BACH2, ENSG00000260271, MMS22L, MIR2113HG, ENSG00000232699, COQ3, ASCC3,
ENSG00000260000, POPDC1, POPDC1-AS1, ENSG00000284999, RNU6-117P, CD24, SCML4, SEC63, ENSG00000272476, SNX3, ENSG00000286562, Z95118.2, CEP57L1, CD164, AL359711.2, MICAL1, SLC22A16, RPF2, REV3L, TRAF3IP2-AS1, FYN, FYN-DT, LINC02880, NT5DC1, LOC124901385,
ZUP1, TBC1D32, ENSG00000220326, SERINC1, PKIB, ENSG00000279114, HDDC2, TRMT11, ECHDC1, LAMA2, AKAP7, LINC01013, ENSG00000280155, TAAR3P, VNN1, RN7SL408P, LINC03002, HBS1L, LOC124901405, ENSG00000216519, ENSG00000286646, MAP3K5, IFNGR1, NHSL1, LOC102723690,
AIG1, ENSG00000229017, SF3B5, ENSG00000216475, ADGB, AL138916.1, STXBP5-AS1, RNU6-1222P, ZC3H12D, KATNA1, RAET1K, AL450344.1, MTHFD1L, DCPH1, RMND1, ENSG00000220347, TMEM242, ENSG00000271040, MIR3692, SNX9, SYNJ2, SYTL3, LINC02901, RSPH3, TAGAP-AS1,
ACAT2, ENSG00000287594, LINC02538, FRMD1, ERMARD, DYNLT2, AL603783.1, FAM120B, DLL1, PSMB1, TBP, PDGFA-DT, GPR146, AC093734.1, MIR4655, LFNG, SDK1, AP5Z1, MIR589, FBXL18, AC006483.2, RNU6-218P, USP42, FAM220A, SMIM10L3,
GRID2IP, TMEM106B, ENSG00000270593, AHR, LOC101927609, ENSG00000283321, HDAC9, ITGB8, KLHL7, ENSG00000230658, TRA2A, CYCS, SPMIP4, CBX3, HNRNPA2B1, LINC02981, HOXA6, ENSG00000286478, HIBADH, JAZF1, ENSG00000234336, ENSG00000227014, FKBP14, MTURN, LOC105375216,
MIR550A1, MIR550B1, GARS1, AQP1, AVL9, LSM5, KBTBD2, SEPTIN7, SEPTIN7-DT, ANLN, MATCAP2, ENSG00000290087, GPR141, ENSG00000290149, TRGV9, CDK13, PSMA2, MRPL32, ENSG00000256646, AC005537.1, COA1, UBE2D4, SNHG15, CCM2, SEPTIN7P2,
ENSG00000291208, LINC03211, LINC01447, HUS1, GRB10, AC009468.2, SEC61G, SEC61G-DT, SBDS, AC069280.2, AUTS2, SBDSP1, BAZ1B, TBL2, BUD23, DNAJC30, ENSG00000225969, ELN, LIMK1, RHBDD2, SRRM3, CCDC146, ENSG00000214439, ENSG00000291121, GSAP,
AC004921.2, RSBN1L, APTR, PHTF2, ENSG00000227785, ABCB1, RUNDC3B, SRI, AC003991.1, ENSG00000105793, ENSG00000280440, AC002456.1, CYP51A1, CYP51A1-AS1, PEX1, RBM48, FAM133B, AC000065.2, CDK6, RNU6-1328P, SDHAF3, BHLHA15, TMEM130, ARPC1A, ENSG00000284292,
LOC105375421, PTCD1, CPSF4, ATP5MF, ATP5MF-PTCD1, ZNF789, ENSG00000224448, ENSG00000273407, TAF6, CNPY4, PPP1R35, PPP1R35-AS1, AC092849.2, TSC22D4, PCOLCE-AS1, SERPINE1, NAT16, CUX1, ENSG00000279724, SH2B2, ALKBH4, LRWD1, FAM185A, AC105052.5, DPY19L2P2,
DNAJC2, PSMC2, ENSG00000228393, KMT2E, ENSG00000239569, NAMPT, NAMPT-AS1, AC004917.1, DUS4L, COG5, DUS4L-BCAP29, DLD, DOCK4, ZNF277, SAMTOR, FOXP2, LINC01393, MET, ENSG00000004866, ST7-OT4, ENSG00000275359, ENSG00000277583, ING3, RNU6-517P, NDUFA5,
POT1, ENSG00000224897, PPIAP93, ENSG00000234071, ENSG00000292309, RBM28, RNU7-27P, IMPDH1, METTL2B, FLNC, ATP6V1F, FLNC-AS1, IRF5, AC011005.4, STRIP2, NRF1, AC084864.1, TMEM209, MEST, ENSG00000277269, CHCHD3, RNU6-92P, ENSG00000273297, BPGM, TMEM140,
CYREN, AC083862.3, DGKI, ENSG00000289438, LOC124900246, SVOPL, ENSG00000223721, UBN2, LUC7L2, FMC1, FMC1-LUC7L2, KDM7A, KDM7A-DT, PRSS2, EPHA1-AS1, CNTNAP2-AS1, CUL1, ENSG00000286171, AC073140.2, PDIA4, ZNF212, ENSG00000231397, ZNF746, ZNF862, ATP6V0E2,
ATP6V0E2-AS1, REPIN1, ABCB8, FASTK, ABCF2, ABCF2-H2BK1, PRKAG2, ENSG00000290095, ENSG00000239911, KMT2C, AC099552.3, AC099552.5, RNF32, RNF32-DT, LMBR1, NOM1, LOC105375610, MIR595, ANGPT2, TNKS, C8orf74, ENSG00000253695, PINX1, AF131215.5, CTSB,
MTUS1, PCM1, ENSG00000283402, DOK2, PIWIL2, ENSG00000254064, PDLIM2, CCAR2, RHOBTB2, TNFRSF10B, TNFRSF10B-AS1, TNFRSF10C, R3HCC1, LOXL2-AS1, ENSG00000289461, SLC25A37, KCTD9, PPP2R2A, BNIP3L, TRIM35, PTK2B, ESCO2, RNU6-1276P, PBK, LOC100130612,
PNOC, AC021678.2, AC025871.2, INTS9, HMBOX1, KIF13B, DUSP4, ENSG00000285601, LOC107986935, ERLIN2, LOC102723701, ASH2L, DDHD2, AC084024.4, PLPP5, NSD3, AC087623.2, LETM2, FGFR1, ENSG00000253396, GINS4, AC009630.2, AC009630.3, AC027702.1, ANK1,
ENSG00000271938, ENSG00000289603, POLB, AC090739.1, CHRNA6, RNF170, HOOK3, MIR4469, POMK, MCM4, PRKDC, PCMTD1, ENSG00000228801, ENSG00000253924, RGS20, LYPLA1, LYN, RPS20, SNORD54, ENSG00000253603, CHCHD7, LINC00968, BPNT2, CHD7, MTFR1,
PDE7A, ENSG00000272192, MCMDC2, ENSG00000245910, NCOA2, LACTB2, XKR9, ENSG00000285579, RDH10, RPL7, TMEM70, LY96, CRISPLD1, TPD52, ENSG00000276418, ZNF704, PAG1, IMPA1, CHMP4C, RBIS, CA13, ENSG00000258256, RMDN1, RPSAP74, NBN,
CALB1, C8orf88, LOC101926956, FLJ46284, PDP1, MIR378D2HG, MIR378D2, CDH17, TP53INP1, PLEKHF2, MTERF3, PTDSS1, CPQ, POP1, RIDA, OSR2, AC016877.3, MIR599, MIR875, RNF19A, PABPC1, YWHAZ, SLEAR, ENSG00000253395, AP001330.5,
RRM2B, ENSG00000246263, KLF10, LOC101927245, ENSG00000253669, AP003354.1, AC025370.1, SLC25A32, DCAF13, OXR1, ENSG00000253582, AC091010.1, LOC101060000, TRPS1, SAMD12, ENSG00000281641, DSCC1, MTBP, MRPL13, AC068413.1, AC016405.2, ZHX2, ENSG00000272384, DERL1, ZHX1,
ATAD2, NDUFB9, TATDN1, ZNF572, SQLE, SQLE-DT, TRIB1, ENSG00000253111, MYC, MIR1207, ENSG00000229140, CYRIB, LOC124902027, AC103726.2, KCNQ3, ZFAT, AC083843.2, ENSG00000289405, AGO2, RNA5SP278, PSCA, LY6K, CYP11B1, GLI4, MINCR,
LOC100310756, EEF1D, TIGD5, PUF60, ENSG00000287222, SHARPIN, MAF1, SLC52A2, CATSPERQ, ENSG00000271698, CPSF1, AC233992.3, VPS28, SLC33A2, ARHGAP39, ZNF251, ZNF34, ZNF517, ZNF16, ZNF252P-AS1, ZNF252P, DOCK8, AL158832.1, ENSG00000229875, RNA5SP279,
VLDLR, VLDLR-AS1, PUM3, ENSG00000289552, PLPP6, INSL6, PLGRKT, KDM4C, DMAC1, PTPRD, AL161449.2, NFIB, SNAPC3, ACER2, AL391834.3, MLLT3, MIR31HG, ENSG00000235108, ENSG00000237691, CDKN2B-AS1, AL449423.1, NDUFB6, B4GALT1, B4GALT1-AS1, BAG1,
UBE2R2, SPMIP6, SIGMAR1, STOML2, ATOSB, CD72, LOC101926948, CREB3, TLN1, MIR6853, GNE, RNF38, AL512604.3, EBLN3P, ZCCHC7, LOC105376034, TOMM5, ENSG00000256966, ENSG00000237557, FRG1HP, LOC124906869, FOXD4L4, AL161457.1, TJP2, SMC5,
ENSG00000268364, RORB, C9orf40, ENSG00000203321, OSTF1, VPS13A-AS1, LNCARSR, ENSG00000237072, TLE1, TLE1-DT, HNRNPK, RMI1, AGTPBP1, AL390791.1, SEMA4D, ENSG00000231799, ENSG00000285907, NFIL3, SPTLC1, BEND3P2, CENPP, NOL8, BICD2, FGD3, LOC101927993,
FAM120A, FAM120AOS, MIRLET7F1, MIRLET7A1, ENSG00000286850, AL161729.1, HSD17B3-AS1, AL133477.2, TBC1D2, AL359710.1, ERP44, INVS, TEX10, MSANTD3, ABCA1, AL359182.1, TAL2, RAD23B, AL359552.1, ELP1, PALM2AKAP2, RNU6-1039P, FKBP15, SLC31A1, PDCD2P1,
AKNA, TNFSF8, TLR4, ENSG00000285082, PSMD5, GSN-AS1, TTLL11, RC3H2, LOC613206, NEK6, RNU4-82P, PBX3, NIBAN2, TOR2A, MIR4672, ST6GALNAC4, PIP5KL1, DPM2, AL360268.1, PTGES2-DT, CERCAM, GLE1, SPTAN1, LOC101929270, SET,
ZDHHC12, ENSG00000223478, TBC1D13, PTPA, AL161785.2, ENSG00000204055, C9orf78, USP20, FIBCD1, NUP214, RNU6-881P, RN7SL328P, MED27, TSC1, GTF3C5, LOC105376306, RALGDS, SURF6, FAM163B, KCNT1, CR392000.2, CCDC187, SEC16A, SNHG7, SNORA17A,
SNORA17B, ENSG00000281808, ENSG00000204003, LCN6, LCN8, LINC02908, FUT7, TMEM210, ENSG00000261793, NELFB, EXD3, NOXA1, EHMT1, SLC25A6, P2RY8, TBL1X, LOC105373133, AC079171.1, RAB9A, OFD1, TRAPPC2, GEMIN8, AP1S2, LOC101928389, SH3KBP1,
RPS6KA3, MBTPS2, CXorf58, APOO, KLHL15, ENSG00000289472, ENSG00000237171, TASL, ENSG00000277876, SRPX, ENSG00000289068, ENSG00000289570, ENSG00000288856, GPR82, KRABD4, SLC9A7, UBA1, ZNF41, ENSG00000196741, PQBP1, TIMM17B, PLP2, TSR2, MAGEH1, MIR4536-2,
MIR4536-1, RRAGB, ENSG00000227486, SPIN2B, AL022157.1, MIR1468, ZC3H12B, MIR223HG, YIPF6, ENSG00000289038, FOXO4, OGT, RTL5, PIN4, ENSG00000224430, FTX, ENSG00000277922, RNA5SP508, PGK1, GPR174, BRWD3, LOC124905202, SH3BGRL, HMGN5, LOC124905233,
TRMT2B, TIMM8A, BTK, RPL36A, RPL36A-HNRNPH2, RBM41, ACSL4, ENSG00000289365, TMEM164, AMMECR1, UBE2A, NKRF, ENSG00000289864, SEPTIN6, ENSG00000279601, RPL39, LOC107985694, NDUFA1, ENSG00000282933, CUL4B, ENSG00000235189, AIFM1, AL139234.1, LINC00629, RNA5SP515,
ENSG00000237833, ENSG00000288642, MIR2114, MTMR1, ARHGAP4, MIR3202-1, MIR3202-2, MECP2, LAGE3, UTY, TXLNGY, BCORP1
